microRNA set: T-helper 2 cell cytokine production (GO:0035745)
Species: Mus musculus
Database: miEAA, GO Annotations indirect mature

microRNAs (3):
- mmu-miR-7b-5p
- mmu-miR-758-3p
- mmu-miR-96-3p
